Organism: Mus musculus
Source: Mouse Genome Informatics, Mammalian Phenotype annotations of single-gene genotypes

Genes whose perturbation gives this phenotype (1):
- Arcn1 (archain 1): Arcn1<nur17>/Arcn1<nur17> PMID:20502676

Phenotype: abnormal cerebellum vermis lobule X morphology
any structural anomaly of the caudal most lobule
Identifier: MP:0009997
Synonyms: abnormal nodulus lobule morphology
Parent terms: is a abnormal cerebellum vermis lobule morphology; is a abnormal flocculonodular lobe morphology
